Organism: Homo sapiens
Source: ChEA3 tissue library, pancreas
Content: genes co-expressed with the factor in samples of this tissue

Co-expressed genes (300):
CASR, HADH, MAFB, SCG3, PLCXD3, SYT13, SH3GL2, CACNG5, WSCD2, SNAP91, EDARADD, TUNAR, CD200, MAP6, SLC17A6, PGRMC2, NDFIP1, GNAS, CERK, INA, SGCB, SLC30A8, NRCAM, SYT7, KLHDC8A,
ENTPD3, SYBU, GAD2, CREBL2, MEGF9, ERO1B, SLC6A17, PPP3CB, RCAN2, PCSK2, KCNK16, TMEM179, SHISAL1, PGBD5, MXRA7, RASGRF1, CDH22, MAN1C1, KIF5C, VPS37A, RAB9B, MYO1D, ATP6V1B2, SLC4A10, ANKH,
MTUS2, TMEM63C, MAN1A1, NUDT9, CYP2U1, AMIGO1, SLC7A8, TMCC3, GLP1R, PDX1, LDLRAP1, BMP5, CDIP1, MEIS2, SCARB2, SEC11C, TRIQK, FMN2, MGAT4A, C14orf132, PPM1E, ERLEC1, RTL5, ANKRD34C, ROBO2,
OCIAD1, UBE2QL1, PTPRN, CNTN4, CPLX2, GNG4, DIRAS2, INSM1, BMI1, PARM1, RP11-554D14.2, NAP1L5, SMPD1, CERS6, LRRTM3, KCNMA1, NKX6-1, TSHZ1, APH1B, GJD2, STMN2, TSPAN7, TRPM3, CYB561D1, SLC2A2,
TSPYL5, PAPSS2, TUSC3, GALNT8, BMPR1AP2, DNAJC6, G6PC2, GRIN2A, SYN1, TMEM196, ST8SIA3, ADCY1, ERMN, GNG2, SHISA6, MAGEE2, SCG2, RTN1, TTC39A, LRP11, RCBTB2, NAP1L3, OPCML, ATP6AP2, RRAGA,
KCNK3, JAKMIP1, TRIM9, NKX2-2, ACLY, HOOK1, UBL3, SCGN, FAM174B, PABIR1, SURF4, RGL1, MAFA, ACVR1C, FUCA1, ELAPOR1, KIAA0408, SLC25A34, CYYR1, DACH1, PREPL, ALDH9A1, NPTN, CLCN4, HAPLN4,
SIK2, CRMP1, C3orf80, SLC16A12, TCTA, GPR27, SLC16A9, OLFM1, KCNJ11, TMX4, MRFAP1, SCAMP5, RAB14, RNF130, OLFM2, TPD52, IGSF11, CALM1, GRSF1, KCNH2, ITFG1, PPP2CB, GCG, ZHX1, GPR148,
CHRNB2, EFR3A, EPB41L3, JAZF1, PPM1L, AL049829.1, ZMYND11, FOXO1, CDK5R1, SLC8A2, PTGDR2, BACE1, SUSD4, ZDHHC2, CHN1, CCDC110, SMAD9, NEUROD1, RXFP3, NAA20, HDHD2, PCDHGA2, CIROZ, SLC4A8, CPNE4,
CDC50A, CMTM4, VAT1L, MAPRE3, ATP6V0A1, PDE8B, ADCYAP1, NAP1L2, PTPRN2, TDP2, SYT11, ABCC8, PNMA1, USP41P, C6orf89, TCERG1L, HEPACAM2, CNIH2, SPRYD3, PRUNE2, TSPAN12, UBXN4, NUCB2, APBA1, SNX29,
ARMCX3, SSTR3, QDPR, SLC27A6, UNC13A, SLIT1, SEMA5A, LMBRD1, FAM222A, SUSD6, RP5-1028K7.3, CNTN5, LIMCH1, TERF2IP, NOL4, GPR158, HMGCLL1, GNAO1, ELAVL4, NR3C1, PABPC1P4, TMEM150C, PCSK1, TMED10, ARL1,
AMACR, RCAN3, BMPR1AP1, TMEM132B, ZNF781, MYT1, ERICH5, MADD, SEZ6, SGPP2, CLCN3, GRIA4, APOBEC2, SFTPA1, TSPAN2, RAB1A, PALM2AKAP2, BCL2L2, RXRG, GABRB3, GLRA1, TMED6, TM9SF2, SPATA18, WASL,
RRM2B, MAGEH1, DIP2C, SCOC, CCDC47, PCDHB10, AKAIN1, TMEM59, ZNF189, ARHGAP44, TXNDC11, XBP1, VOPP1, B3GALT2, UCN3, LINGO2, PAM, CPE, ARNT2, DLG2, ALDH1A1, UCHL1, KLHL2, AHCYL1, HAO1

Transcription factor: OLIG3 (oligodendrocyte transcription factor 3)
